# Q fever

Organism: Caenorhabditis elegans
Source: Alliance of Genome Resources disease annotations
Evidence codes: IEA electronic annotation

A primary bacterial infectious disease that is a zoonotic infectious disease affecting multiple organs, has material basis in Coxiella burnetii, which is transmitted by inhalation of air contaminated by barnyard dust containing dried placental material, birth fluids, or excreta of infected herd animals, transmitted by ingestion of contaminated milk, transmitted by tick bites and transmitted by contact with infected person. The infection has symptom fever, has symptom headache, has symptom cough, has symptom pleuritic chest pain, has symptom myalgia and has symptom arthralgia.

Associated genes (1):
- adah-1 (adenosine deaminase): marker via orthology, IEA based on ADA (Hsa)

Identifier: DOID:11100
Synonyms: Acute Q Fever; Acute Q Fevers; Chronic Q Fever; Chronic Q Fevers; Coxiella burnetii Fever; Coxiella burnetii Fevers
Parent terms: is a primary bacterial infectious disease; is a Gram-Negative Bacterial Infections
